Organism: Mus musculus
Source: MSigDB 2026.2.Mm, Mammalian Phenotype Ontology

Members (5):
Ctcf, Slit3, 3425401B19Rik, Rbpms, Nprl3

Set: MP_MYOCARDIAL_HYPERTRABECULATION
presence of prominent trabeculations and deep intratrabecular recesses in the wall of the heart; the recesses communicate with the main chamber and in some cases with the coronary circulation
Exact source: MP:0014518
